NAD+-protein-serine ADP-ribosyltransferase activity
Macaca mulatta, Gene Ontology annotations

Catalysis of the reaction: L-seryl-[protein] + NAD+ = H+ + nicotinamide + O-(ADP-D-ribosyl)-L-seryl-[protein].

Identifier: GO:0140805
Parent terms: is a NAD+-protein mono-ADP-ribosyltransferase activity
Child terms with annotated genes: NAD+-histone H2BS6 serine ADP-ribosyltransferase activity (1); NAD+-histone H3S10 serine ADP-ribosyltransferase activity (1)
Aspect: molecular function
Evidence codes: IEA electronic annotation

Genes annotated directly (2):
- PARP1 (poly(ADP-ribose) polymerase 1): enables, IEA
- PARP2 (poly(ADP-ribose) polymerase 2): enables, IEA
